ZNF717 (zinc finger protein 717)
Homo sapiens, ChEA3 tissue library, adipose

Content: genes co-expressed with the factor in samples of this tissue

Co-expressed genes (300):
STX17 NCOR1 ZNF480 RTTN USP37 SMG1P4 LCN15 SBF2 CCDC144BP WDFY3 DHX57 NAF1 RP11-677N16.1 WDR70 HMGN2P46 TULP4 CCDC200 LINS1 SNX29P2 ZNF808 NOTCH2NLA ZBTB10 FBXL4 TRIM58 SLF2
ADAM20 ZXDA IGFL4 XKR5 A1BG ZNF442 HMBOX1 RP5-1021I20.4 ZNF493 RP11-453N18.1 AGO2 LRIG2 SNX18P3 CTD-2554C21.2 ZSCAN12 UHRF2P1 ZNF557 HLA-DPB2 PRDM5 RP11-9J18.1 ANKRD26 BIRC6 MIOS DNM1P51 ZNF850
NAV1 PFN1P2 MSH5 H2BC7 ZNF101P2 NOL10 RP11-646I6.3 DIP2C-AS1 ZBTB43 CPLANE1 AKAP9 RBM12B TAF1A FAM221A BEAN1 ADAM32 NBEAL1 CCDC171 CCDC83 RP11-317B17.4 USP3 KIAA0825 FAAP24 ZNF169 ZNF611
MCPH1 TIGD1 ZNF782 ULK4 ATAD2B PUS7L CCDC148 VCPIP1 AP000769.1 HERC1 CFL1P1 SPRY3 ZNF573 RUFY2 DLEU1 CSMD3 GPATCH2L TAOK1 RAD50 GPAA1P2 KCNV1 CEP350 SLC22A25 SLMAP MAPKAPK5
MAGI2 CDR1 RP11-177B4.1 RP11-1070B7.3 RPL23AP32 LINC01347 MCM9 TET1 AC096949.1 REPS1 MVB12B TPH2 CHD6 ERCC6L2 DNAAF1 TAF1 WDR73 UBXN7 ZNF721 SMG1P1 RP11-114M5.1 RGPD5 AC024560.3 NDUFAF6 RP11-454F8.2
LHFPL5 SMG1P5 CCDC66 ZNF462 OLA1P2 INSL6 CCDC169 PARG PHB1P12 PRR4 HSD17B2 AMN1 VPS26BP1 ZNF236 TZMP1 PUS7 ZNF141 ALMS1 CROCCP3 BX004987.1 DDHD1 INSYN2A RGSL1 ZNF805 CYP46A1
NANOG SHPRH ZNF726 ZC3H6 BLTP3B NPHP1 BLTP1 RP1-179P9.3 RP11-1074O12.1 ARID3B ACP4 TVP23C TEX35 ZNF586 ERVW-1 EFCAB5 FEZF2 APLF RP11-192H23.4 SPDYE5 H2BC15 CENPC RP11-382A20.3 ADGB CHD9
TTC21B PRELID2 TTN ZNF91 SMG1 ZNF407 ZBED6 AC104389.1 CHP2 CCDC28B KIF27 CYP4A11 TRAPPC3L INO80D HNRNPA3P3 RP11-162A23.5 RPL37AP1 RBMS2P1 ZNF701 TOP3A SCART1 BMP2KL ADIPOR1P2 RPL5P22 AC104389.2
LCORL ATG7 KPNA6 RHOQP2 RPSAP16 GYPB KLF1 CTD-3148I10.9 ZNF780A SERPINA10 BAZ2B RAD9B RP11-349N19.2 PCDHGB9P MAML2 WRN KIAA1549 MTCO1P53 CC2D2B RP11-749H20.3 POLK SMG1P3 ZNF773 KMT2C PCDHGB8P
DRAXIN BRWD1 SULT1C5P TRPM7 TOP6BL MED13 CTD-2647E9.1 SHOC1 RP3-449O17.1 CSPG4P11 DIS3L2 SP140L ZNF708 MKRN5P CEP152 CTD-2540L5.9 RP11-1264N5.1 HSPD1P11 PGBD2 H4C5 EFCAB13 ABAT KRT18P31 ZNF484 ATXN7L1
TAS2R18P FBXO15 FRG1HP ZNF250 PIK3C3 TECRL KDM5A ENPP7P8 XRN1 ZNF81 VPS13C TAS2R30 GYPE KRT8P44 HERC2 CCDC7 PPHLN1 SPDYE1 BMS1P1 PDS5B YIPF4 AC240274.1 RP11-793H13.12 RP11-386I23.1 SUGT1
RPSAP36 DYNAP NF1 CDC42BPA SPICE1 PSMD10P1 FCRL5 ZNF19 IGSF5 ZBTB37 RP11-611O2.3 RPL18P10 RP3-472M2.2 TAS2R13 ZNF587B AC006486.9 GUSBP2 SMIM8 RP11-578F21.1 BDP1 CDK12 CRYBG3 LRRC37B ZNF780B ZNF283
